# Hypochondroplasia

Organism: Homo sapiens
Source: Enrichr library Rare Diseases AutoRIF Gene Lists
Set type: genes associated with a disease
Resource: https://amp.pharm.mssm.edu/geneshot/

Genes (39):
KRAS, ATF2, PTHLH, FGF13, CNP, STAT5B, PTEN, TYR, FGFR2, NSD1, FGF3, FGF23, ALPL, FGF2, IDUA, CREB1, COL1A2, CDKN2C, FGFR1, FGF1, TRAPPC2, TK1, KY, CD4, COL10A1,
FGFR3, RASIP1, TES, FGF4, LARS1, JAK1, REN, PGD, RB1, CDKN1A, STAT1, SHOX, STAT5A, COL2A1
